Organism: Homo sapiens
Source: Harmonizome dataset Klijn et al., Nat. Biotechnol., 2015 Cell Line Gene Expression Profiles
Set type: cell line
Association: gene-cell line associations by differential expression of gene across cell lines
Measurement: gene expression by RNA-seq

High expression (637):
SWI5, ELK3, PSMD2, MAPKAP1, ASCC3, SLC25A32, VIRMA, KPNA3, POP1, LRTM3, TNFRSF10D, TEX10, COA7, SSR3, MTERF3, CDC27, CCDC80, SRGAP1, SACS, MAP4K4, YTHDF3, DNAPTP3, UGCG, TGS1, MTBP,
PEAR1, CSE1L, MB21D2, NEMP2, PPP2R3A, SMURF2, FRMD3, NAV3, NCBP1, CKAP2, RRS1, PGM2, KIAA1549L, TUBA1C, WBP4, EMP1, CKAP2L, ANPEP, PRPF4, RRAS2, TUBB6, RIN2, SKA3, MSANTD3, SNORD12C,
SRFBP1, SAXO2, TTC4, PRR11, NUDCD1, SNAPC1, MMS22L, SF3A3, MTMR6, PARPBP, ASAP1, RBMS1, PLK2, CEP170, SCLT1, MROH7-TTC4, CIP2A, ZBTB2, UBQLN1, RGS10, ENG, ESF1, FAM167A, UTP15, PRKCE,
PTPRG-AS1, TRDMT1, RASSF8, FMNL3, AOX1, TRIM32, PPP6C, NUFIP1, EIF3CL, ZNHIT6, FERRY3, UBE2V2, HIC1, OTUD4, USP13, ZNG1E, ANKRD50, SNORD54, LOC100129034, ZEB1, DOCK4, ZZZ3, BRCA2, PRXL2C, DYNC1I2,
BPNT2, DCAF13, PALM2AKAP2, NT5E, PRKDC, ADAMTS6, PURA, CRK, UTP20, QKI, ULBP3, PSMD5, ZW10, UAP1, GTF2IRD1P1, SCARF1, PMCH, ARMC1, NUP54, HIVEP3, OBI1, BCCIP, S100A13, TXNDC9, EXOSC2,
GJC1, MTHFD1L, EIF5AL1, TAF3, FASTKD2, PDGFC, CTNNAL1, IPO5, HSP90AB2P, LOC646999, RAP1GDS1, LOC100506314, FUBP1, RBFOX3, KIF4B, SNIP1, CLGN, HSPH1, METTL15, RAI14, MAP3K7, RFT1, IMPA1, PSMD1, NUS1,
WASHC5, ABCE1, DDX1, PTPDC1, CCN1, WDFY2, FRMD6, LETM2, PODXL, PHACTR2, VEPH1, ZNF143, EFCAB14-AS1, USP12, VCPIP1, TGFBR2, RB1, CSTF3, TMCC3, RAB14, RECQL, HNRNPK, OSCAR, ETS1, MRPL42P5,
ACTR8, HNRNPA3P1, MAP7D3, UACA, SUGT1, UBE2V1, YES1, CEP162, FANCM, WNT5B, MIS18BP1, DGCR11, UTP23, GPAM, PTDSS1, NOL11, DIS3, CIMIP7, SLIRP-OT1, AFAP1L1, ALKBH8, LOC100129033, PDE2A, MYO1H, DEPDC1,
TWF1, RGMB, LRRC40, MRPL15, PLAUR, KHDRBS3, SEPTIN11, RIDA, PIBF1, NEK6, GSTCD, NR1D2, TRMT5, RAD54B, NOL8, CIMIP2A, TSLIG3A, STIL, STX8, CTSW, ZNF367, USPL1, FXR1, PHF20L1, PLXNA2,
C12orf43, GNB4, PBX3, LATS2, MED27, MCM4, PDS5B, FOXJ3, NBN, RAET1K, RBM7, GPX8, PAK1IP1, UTP25, SNORD89, RABGEF1, FBXO30, CWC22, RCL1, SH3BP5L, PUM3, WDR37, PLRG1, EHD4, ABL2,
ATR, JMJD1C, PRDM10-DT, USP2-AS1, SUSD5, WDR43, SNORD17, ATG4C, STXBP5-AS1, LOC100506562, STARD13, STXBP4, YWHAEP1, HSP90AA1, XPO4, ELOC, FRMD4A, EMC2, NMT1, PAX8, LINC02693, POLM, KCNJ5-AS1, NMNAT1, CCDC93,
RBPJ, LINC03124, TTF1, PEDS1-UBE2V1, MICAL2, PPWD1, RMI1, CDC20, CD46, PAPOLA, DCP1B, NCEH1, ARHGAP10, EXT1, LTBP2, ABL1, ANTXR2, IGF2BP2, PIGK, IPO8, EXO5, CDH4, LRRFIP2, GPALPP1, FTO-IT1,
IPO11, CDV3, DGKH, LOC654342, KPNB1, UTP11, DOCK7, MSN, AXL, TPP2, DNAI4, CPSF4L, RB1CC1, GTF2F2, NANP, PYROXD1, PTGDR2, SCN8A, FJX1, INIP, PTPRG, ST7L, SKP1P2, RASA3, MIS12,
ZNF702P, MLKL, ORC3, DNAJC13, TDP1, PIK3R4, SNORA27, EFR3A, SRSF1, CHCHD4, C12orf60, CCNH, GAPVD1, RRM2B, BCYRN1, NUP50, RANBP6, GNG10, PNO1, HASPIN, CSPP1, SYNCRIP, METAP1D, CEP78, SCFD2,
MED1, FEZ2, ZCWPW2, APLN, TSN, FER, CUL2, CDK17, SHANK3, NUDT5, ZNF175, TAF2, QTRT2, DIAPH3, LOC143188, NAGS, MANEA, NDC1, NIP7, FARS2, SASH1, EIF3D, HAUS6, RAD21-AS1, PNP,
POLE3, DYDC2, CEP57L1, XRN2, FKBP15, RAB3B, CCDC162P, LRRC8C, SPRYD7, FXN, OTUD6B-AS1, BSX, LOC389831, SPA17, ZBTB6, PROSER2, CCDC122, ZMAT3, TBC1D31, RPL22L1, SLC7A1, LOC100128361, FBXL3, AFG2A, IKBIP,
LINC00641, ATAD2, TGM2, SLC35G1, MAP3K4, SS18, YWHAZ, MAPK8, OSBPL6, KTI12, SKIL, ARL4C, CCNE2, MCCD1, CDCA4, FKTN, RPS3A, CEP63, NRP2, DNAJC7, TYW1, ARFGEF1, TYW3, MRTO4, ZNF35,
LOC100129046, NOP58, ANP32AP1, CDC40, SNORD24, NUP214, SMC4, VTI1A, CABP7, ELP4, NOC3L, LLPH, TTK, LOC407835, ITGA6, ITPRIP, RNF20, DLG1-AS1, SNX16, POLR3F, TEX30, RFTN1, YBX3P1, AHNAK, SOX7,
NEDD4, C6orf52, SLC20A1, PREX1, RXYLT1, PLOD2, NSMAF, ACER3, YWHAB, NUP98, C9orf85, RAD23B, CCDC18, MTDH, DNM1L, MTNAP1, ALG11, BCLAF1, TNFRSF6B, CPNE3, CCDC66, ANXA6, FUBP3, MIR1178, POLR3G,
JUN, KIAA0586, PALS2, DNAJC25-GNG10, TSC1, CARNMT1, ZNF639, PLK4, GNPNAT1, EIF5A2, TRPM2, MARCHF3, PAX6, MCM10, ZNF30, OAF, MIR3658, RAG2, MIR1248, EEF1AKMT1, PDE4DIP, ZNF438, HACL1, ADAM19, RACGAP1,
MBD5, PRKCA, VRK1, LRCH3, FOXP1, PLEKHA5, PSME3, DPY19L4, PSMD12, GTF3C3, SEMA7A, SNORA51, ERCC4, CORO1C, TMA16, NAA15, KCNAB1, MCFD2, NUF2, SPATA9, TLL2, LAMC2, UTP14C, PLAG1, HTR7P1,
FIRRM, NIN, KCTD14, EIF4E, TNS1, KLHL18, NMD3, H4C3, TRMO, SPHK1, EIF2S1, DNTTIP2, TOMM34, EIF2B3, RPL7L1, SATB2, BCAR3, PDCL, CSNK1G3, NUP43, SET, CFAP251, FARSB, KBTBD6, FLJ13224,
DHX33, FAM81A, MIPEPP3, MYH16, PGBD1, ANP32B, MIR1204, FAM171A1, INTS8, HSP90AA4P, PTPN1, KLHL20, USF3, SRGAP2B, OTUD6B, ECPAS, ARPC5L, LOC727896, ZNF148, MED4, ETV3L, NIBAN1, CENPE, SCN1B, KIF18A,
NOCT, MRRF, GPR68, PABPC1, NUCLEOLIN, MSANTD3-TMEFF1, CPED1, CAPRIN1, ZC2HC1A, NRIP1, SMG6, CACYBP, FBXO5, PTPN11, MIR3656, ZBTB14, GABPB1, PFDN5, CFAP418, TERF1, PP2D1, PRICKLE2, TAF1B, TMEM242, FLJ42351,
WDR36, ALG10, FGD5-AS1, CLMP, STK17A, MAP3K7CL, PABPC3, PRH1, CPSF2, NECTIN3, DCLRE1B, NCBP2, GPATCH11, BUB3, CDC6, LOC401127, APC, CLP1, BICD2, CHD1, LIG4, SHCBP1, YARS2, PARVB, CZIB,
EXOC1, ACAP2, RNF2, BOP1, GTF2H3, BMAL2, NUP37, SGO2, CENPP, PLGRKT, PRPF3, USP10

Low expression (880):
SLC25A45, THAP8, ATP6V1F, MKRN1, LOC155060, LOC143666, ARF5, NDUFB11, TPI1P2, SEPTIN1, RHBDD2, ZNF396, SEC24B-AS1, FSCN2, IL10RB-DT, ZNF815P, EXOC3L1, HPS1, RMND5B, PPM1N, FAM8A1, ETV2, KCNIP2-AS1, MST1, NSUN5P1,
SAP25, LOC100130705, MT-CO2, TOB1-AS1, PMS2P2, FGF11, FASTK, PAXIP1-DT, ZNRD2-DT, CYREN, INO80B-WBP1, LOC100507291, CA11, KCNIP2, LMNTD2, FAM184B, TMED4, POR, TM7SF2, PCAT6, GOLGA2P5, ATP5IF1, PRSS36, TMUB1, NDUFB2-AS1,
PRDX5, MT-CO1, LAGE3, FAM229A, C10orf95, PTCD1, ZNF497, MIR3615, BSCL2, DUOX1, WBP1, JUND, PPP1R35, MIR4315-2, CERS1, EXOC3-AS1, NDUFB2, STAMBP, IZUMO4, LRWD1, KMT2E-AS1, LOC100129484, NEK8, FLOT2, MBLAC1,
LYPLAL1, OFD1, LPAR2, TSPAN33, STPG3-AS1, LOC692247, LOC100507501, PTPRCAP, TIMM17B, MYO18A, KDM5C, LOC100506518, SLC35A2, MT-ND4L, CELF6, FBXO9, TMEM120A, MTHFR, STAG3, OTUD5, AQP11, HSD17B10, MDH2, RFNG, CASTOR3P,
TMEM129, RAP1GAP, TBX6, TOLLIP-DT, BUD23, BRME1, FAHD2CP, GATD3, ATP5MF-PTCD1, CGREF1, ANO8, ADCK2, LOC100653137, SYP, LOC100287015, MIR210HG, TMEM140, ZSCAN12P1, TIGD4, TTN-AS1, MAGIX, SPATA25, ANKRD24, CNKSR1, SYT2,
UBA1, CCDC24, SLC12A9, COQ8B, LOC100652972, KHK, TADA3, APOM, DHRS13, FLVCR1-DT, ULK3, ZNF233, RFTN2, ANKS1A, MIR1254-1, FOXH1, RASGRP4, GCHFR, DNM1P35, TAF1L, WDR13, B3GAT3, COX8A, GDF1, HCG27,
ADAMTS13, TP53BP1, TRAF4, SYNE4, CHD5, KIFC2, AJM1, ZNF837, MSRB1, SPSB3, SERF2-C15ORF63, ROGDI, IGSF8, GSTK1, GATAD1, PLB1, PICK1, LIPT2, PRRT2, WASH2P, ESYT2, DCDC2B, LOC100505716, TMEM38A, HOOK2,
LOC100505932, BUD31, CPLANE2, MYO15B, ALKBH4, IMPA2, SLC23A3, GNB2, SYVN1, MIR4461, HNRNPLL, GCNT7, SNORD119, GRIPAP1, CC2D1A, AHCYL2, LYPLA2, TMEM52, COX20, TMEM134, MIR3934, ZSCAN21, LOC100630923, MT-ND5, UVSSA,
PMS2P1, DLX4, REPIN1, NELFCD, HYPK, MAN2A2, ACSBG1, DCST2, DBP, CYP1A1, HPD, CYP3A5, SLC75A1, MT-ND6, SPON2, C2orf92, KCP, MIF-AS1, HLA-DMA, DHRS11, MIF, MOGS, LOH12CR2, GCC1, GNG13,
DECR2, MMP11, TRMT112, ZNHIT1, UCKL1, NAXE, NECAB3, THAP7, FBXO2, MAZ, ZNF688, CTBP1-AS, SLC22A5, NEIL1, PELI3, TMEM80, FMC1, DUSP8, PDXDC1, FBXO6, APTR, RNF224, GGT7, LINC00933, ARAF,
FBXL9P, POMT1, PPIE, CDH23, PRR5-ARHGAP8, SNORA5A, RNF187, ZNF3, FAM234A, LRCH4, GPR137, RAB4B, KLHL22, GPD1, ARID3B, ESRRA, TRAPPC14, TTN, PARP16, CTBP1, CDK16, FIS1, C15orf62, LOC728743, PEX1,
METTL27, NUDT22, HSD17B8, SMPD3, CHKB-DT, BICDL1, STAG3L4, PRKRIP1, USF2, DNAJC30, U2AF1L4, PPP4C, LOC100133331, LCA5L, SH2B2, MIA-RAB4B, ASIC3, CCDC30, MANBA, UXT-AS1, GIPR, ACHE, ZNF282, SLC4A2, CTBP1-DT,
ZNF746, CACFD1, HNRNPU, RNF167, OSBPL2, PHKA2, FUT2BP, ID2-AS1, NRG4, TRAFD1, ALDOA, VSIG10L, LLGL2, COPE, MT-ATP6, MIR4453, ATP6V0E2, KIAA0232, SLC25A1, INO80B, POLR2J, MIR4750, LOC100507419, C9orf163, LUC7L2,
C2orf81, SLC22A23, DHRS7, TMEM175, LINC01431, PEX39, TMC4, PPFIA4, LOC100132240, GCA, MPIG6B, DPH6-DT, CMBL, TBL2, HDAC6, MIR4712, RAD9A, SNX32, RGS9BP, GNAS, NSUN5, SETD6, MGC15705, FUCA1, SGSM3,
RHBDL1, ZDHHC4, CFAP410, ABHD16A, SLC34A3, TPD52, GPX4, QPCTL, CDIPT, CRIPAK, CFL1P1, LOC100130547, LAMTOR4, SLC22A20P, TNK2, ZNF397, LCMT2, NFKBIL1, KDM6B, CYBC1, MT-ATP8, B3GNT4, LOC100289098, TAF6, CPT1A,
RND1, PCGF3, ECH1, CLPTM1L, DDTL, GRK6, MEPCE, ATP6AP1L, SPAG8, AMT, GSTM2, TMEM150A, PJVK, PFKL, BSG, NSUN5P2, TRIM69, FAAP20, CIMAP1B, C1QL1, GNG3, NUB1, IDUA, MAGI2, GLTPD2,
TKFC, EOLA1-DT, ZBTB48, EMILIN1, SARM1, ATP5MF, ABCA7, WDR45, FAM219B, RASGRP3, PIN1, SEM1, MT-TN, MAPDA, BCL7B, PYCR1, LINC00539, AGFG2, NUBP2, C10orf95-AS1, MYH7B, COX17, PCED1A, TMEM253, NELFA,
ATP6V0C, RAD51-AS1, LSM14B, CCT6A3P, DNAH7, TP53I13, RNF208, ATP2A1, TP53I11, PADI2, RTKN2, ZNF398, CDHR5, SPATA2L, FBXL15, NT5C1B, RBBP7, ELK1, SCAND1, DNAJC4, DDT, TSC22D4, NOXA1, SND1, ATP6V0A1,
PRSS27, UBE2H, PQBP1, SACK1H, ABCA17P, BBLN, DHRS1, PER1, MMP24, LIN7B, ZMYND10, LOC100289561, LINC01004, MTG2, ZNF580, FBXL16, RHPN1-AS1, FBXW9, COMTD1, LCK, MCTS2, SLC46A1, TMEM266, FAM241B, EPHX1,
PGPEP1, SLC50A1, YIPF3, ZBTB46, METTL26, ARHGEF16, ASIP, LINC01140, TRAPPC2, ZBTB7B, TMC8, UXT, MXRA8, LOC100129917, DYNC2I1, TSSK4, LOC171391, ATP6AP1, TTC23L, KRABD2, STAG3L2, MCRIP2, PIK3C2B, RASSF7, PRICKLE4,
FAM3A, PRKCZ, FBXO44, SERF2, POP7, C1orf35, HINT2, LINC01003, C22orf46P, GBA2, CMTM8, LOC100506207, BRAT1, AANAT, ZNF608, DNPH1, LAMB2P1, DNAJB2, GTF2I, ALPK3, RBM10, DGCR2, MYOM1, LOC100287896, GUK1,
AQP3, ATAT1, CA5BP1, ELOB, PRKCSH, ZSWIM8, CDK5, IFI30, GIGYF1, SRP14, CPSF4, LINC00324, ANTKMT, PHTF2, SYNGR2, EIF4H, WFDC3, RING1, PATL2, SARAF, DNAAF8, MIR4754, SLC67A1, CABIN1, PHKA2-AS1,
SPPL2B, COX7A1, ZFYVE27, PIERCE2, SLC9A3, USP11, BCDIN3D-AS1, RIBC1, MIR25, CYP2D6, PPDPF, SRCIN1, MIIP, C11orf24, POPDC2, CUX1, TRPT1, PVRIG, RHPN1, PILRB, ZBTB32, SLC38A10, CUTA, PPP1R3D, CYP51A1-AS1,
TBC1D17, MIR1229, GAK, MIR590, EBP, LOC284023, KDM7A-DT, FLJ38717, CARMIL3, ZFYVE28, IFITM10, NIPSNAP1, ODAD3, LOC100294341, PBX1, LINC01530, LRRC74BNL, VPS50, GARIN5A, PSAP, ITPKC, ABCB8, LOC728024, GLS2, TUBGCP4,
SETD4, AGAP3, MAGEF1, DOC2A, ECI1, LOC100506071, SEPHS2, CFAP43, NUDT8, LMBR1, KMT5C, LSM4, FCSK, TRIM41, TLE3, ANO9, SNHG11, TAMALIN, MIR4469, GABPB1-IT1, DHPS, KLHL31, PGAP3, SRPK2, C2orf68,
PNPLA8, LSM8, RASD2, LRP5L, PRKD2, MYL5, RNR2, PCSK6, SMIM5, GRK2, KAZALD1, PNKP, UBN2, TRAPPC6A, KMT2E, IGHMBP2, AKAP9, LOC93622, LMOD1, AP4M1, CAPN11, FBXW4, DDA1, MLYCD, PRR14,
ATP5ME, SDR39U1, DDRGK1, PDXDC2P, ZNF865, TBR1, PLXNA3, SLC2A4RG, TMEM198B, LARGE2, TECPR1, MTAP, RFC2, CXADR, CHPF, TAOK2, MAP1LC3B2, LOC100506504, MGRN1, CASP2, PRSS54, PLEKHJ1, SLC29A3, SLC66A1, TIRAP,
LMTK2, PRR5, RHBDD3, UFSP1, MKNK2, TFAP2A, AXIN1, PNPLA2, TEX264, SH2B1, LOC100133091, AP1S1, GPC2, TREX2, MYLK3, TRIM24, OGFOD2, FAM89B, GRAMD4, SLC67A1-AS, THBS3, ACVR2B-AS1, LINC02210, TAPT1-AS1, SBK1,
VWA7, IRF3, YDJC, TCTA, SH3GLB2, LOC100507520, LOC100293704, DNAJC15, TNKS2-DT, LYRM9, MIR1282, TRRAP, FAM193B, TMEM151A, KRIT1, NPC2, FBXO16, TSPYL2, SCNN1D, TAF1A-AS1, ABHD11, CENPV, LGALS9, LETM1, CUL1,
OGFR, HSF4, FBXL8, BAIAP2L1, PFKFB4, LOC100506235, BEGAIN, CDIP1, CFAP119, NPR2, HCN3, MAN1C1, ABHD15, MYO5B, PDIA4, CXCL16, RAPSN, GPKOW, MOV10, PKLR, CYSRT1, MFNG, LMAN2, GRID2IP, MUC6,
LRP5, HDAC10, PKIB, SS18L1, UBB, GUSBP2, RNFT2, GID8, CYP51A1, CASP9, VPS37D, CFAP298, OCLM, LOC100288846, LOC400590, UBXN11, DERL3, AP1G2, ZNF394, USE1, SPNS1, H1-10, TNPO3, OCEL1, RBBP4,
TBC1D10A, LINC01089, MIR324, SLC25A40, DAPK2, SLC10A3, ZNF862, CATSPERZ, PRDX4, LOC100289230, COX6A1, FKBP8, GLCCI1, RERE, SFI1, MED14, LOC100128288, CAMK2B, SERPINF2, NDUFS8, FREY1, CYSTM1, THAP7-AS1, CBX4, RPLP1,
GTPBP2, PSMC2, CCS, GSTM4, VPS26B, ACBD4, EMC10, MKLN1, NUDT14, ZNF777, CDK18, SYAP1, ZNF500, CACNB2, PPP1R16A, PHKG2, CFAP210, ZSCAN25, AGPAT1, ZNF767P, NAPEPLD, RAB3A, PPIL2, SSBP1, C18orf32,
SLC49A3, SAMD10, C15orf61, TYSND1, PALM, PMPCB, EME2, MRPL53, ARHGEF39, ELOVL7, BSDC1, MAPRE3, TMEM209, EEF1A2, NDUFA2, SLC17A7, ASAH1, WDTC1, ANKRD13B, STRN4, MIDN, USP9X, NDUFA7, EGR2, YIPF2,
TMEM50B, DHDH, RNF32, ERVK13-1, CAPN10, SLC25A6, SMKR1, ZNF558, ZNF436-AS1, SLC25A10, LOC728975, LRPAP1, PARD6A, CFD, PAGR1, ROM1, P2RX4, PSMG3, SLC27A5, CIAO3, ENAH, ZNF513, TAS1R3, RHBDL3, C11orf71,
CPLX1, PCYT2, NDUFA13, SLC26A1, PPFIA3

Gene set: HEY
Human ovarian carcinoma cell line. (BRENDA Tissue and Enzyme Source Ontology, BTO_0002590)
